Organism: Bos taurus
Source: Gene Ontology annotations
Aspect: molecular function
Evidence codes: IEA electronic annotation; ISS sequence or structural similarity

Genes annotated directly (1):
- AGXT2 (alanine--glyoxylate aminotransferase 2): enables, IEA; ISS

GO term: (R)-3-amino-2-methylpropionate:pyruvate transaminase activity
Catalysis of the reaction: (R)-3-amino-2-methylpropanoate + pyruvate = 2-methyl-3-oxopropanoate + L-alanine.
Identifier: GO:0047305
Synonyms: (R)-3-amino-2-methylpropanoate aminotransferase activity; (R)-3-amino-2-methylpropanoate transaminase activity; (R)-3-amino-2-methylpropionate transaminase activity; (R)-3-amino-2-methylpropionate-pyruvate aminotransferase activity; (R)-3-amino-2-methylpropionate-pyruvate transaminase activity
Parent terms: is a transaminase activity
